Organism: Mus musculus
Source: Rat Genome Database disease ontology annotations
Evidence codes: IAGP association of genotype and phenotype; ISO sequence orthology

Genes annotated directly (2):
- Opa1 (OPA1, mitochondrial dynamin like GTPase): IAGP from MouseDO; IAGP PMID:17314202; IAGP PMID:17428816; 9 more
- Wfs1 (wolframin ER transmembrane glycoprotein): ISO PMID:21538838

Disease: optic atrophy 1
An optic atrophy characterized by early childhood onset of visual impairment, temporal optic disc pallor, color vision deficits, and centrocecal scotoma of variable density that has material basis in heterozygous mutation in the OPA1 gene on chromosome 3q29.
Identifier: DOID:0111441
Synonyms: AUTOSOMAL DOMINANT OPTIC ATROPHY CLASSIC FORM; autosomal dominant optic atrophy Kjer type; dominant optic atrophies; Dominant Optic Atrophy; hereditary optic atrophy, autosomal dominant; hereditary optic atrophy, dominant
Parent terms: is a autosomal dominant disease; is a mitochondrial metabolism disease; is a Hereditary Optic Atrophies
